Organism: Arabidopsis thaliana
Source: Gene Ontology annotations
Aspect: biological process
Evidence codes: IBA biological aspect of ancestor; IEP expression pattern; IGI genetic interaction; IMP mutant phenotype

Genes annotated directly (14):
- AT1G11330 (S-locus lectin protein kinase family protein): acts upstream of or within, IMP PMID:30659683 | involved in, IBA
- AT2G25320 (TRAF-like family protein): acts upstream of or within, IMP PMID:36799433 | involved in, IBA
- AT3G08960 (ARM repeat superfamily protein): involved in, IGI with SNC1 PMID:34153500
- AT4G28460 (uncharacterized protein): acts upstream of or within, IEP PMID:25188390
- ATMIN7 (HOPM interactor 7): involved in, IMP PMID:21670267
- CAD1: acts upstream of or within, IMP PMID:15799997
- CYSC1 (cysteine synthase C1): acts upstream of or within, IMP PMID:23784464
- EXO70B1 (exocyst subunit exo70 family protein B1): acts upstream of or within, IMP PMID:31548257
- EXO70E1 (exocyst subunit exo70 family protein E1): acts upstream of or within, IMP PMID:31548257
- EXO70E2 (exocyst subunit exo70 family protein E2): acts upstream of or within, IMP PMID:31548257
- LYM1 (lysm domain GPI-anchored protein 1 precursor): acts upstream of or within, IMP PMID:22106285 | involved in, IBA
- LYM3 (Peptidoglycan-binding LysM domain-containing protein): acts upstream of or within, IMP PMID:22106285 | involved in, IBA
- NSL1 (MAC/Perforin domain-containing protein): involved in, IMP PMID:16900325
- PEPR1 (PEP1 receptor 1): acts upstream of or within, IMP PMID:21088220

Genes annotated directly: involved in, IBA (41):
ARCK1, AT1G11280, AT1G11300, AT1G11303, AT1G11340, AT1G11410, AT1G61360, AT1G61370, AT1G61390, AT1G61400, AT1G61420, AT1G61430, AT1G61440, AT1G61460, AT1G61475, AT1G61480, AT1G61490, AT1G61500, AT1G61550, AT1G61610, AT1G67520, AT2G25330, AT4G00960, AT4G03230, AT4G11900,
AT4G27290, AT4G27300, B120, CRK26, CRK27, CRK36, CRK37, CRK38, CRK39, CRK40, CRK41, RK1, RK2, RK3, SD1-13, SD1-29

Further genes annotated to more specific terms (210):
AGO1, AGO5, ANK, AOC1, AOC2, AOC3, AOC4, AT1G04300, AT1G14480, AT1G14500, AT1G20580, AT1G49800, AT1G58848, AT1G59218, AT1G62045, AT1G79090, AT2G04740, AT2G23270, AT2G24860, AT2G37220, AT2G43850, AT3G03970, AT3G04210, AT3G26470, AT3G44670,
AT3G48080, AT4G12490, AT4G12500, AT4G12510, AT4G12520, AT4G17660, AT4G22460, AT4G26120, AT4G37290, AT5G09976, AT5G10530, AT5G15500, AT5G18610, AT5G35450, AT5G43560, AT5G47070, AT5G48620, AT5G52330, AT5G54620, AT5G65600, AZI1, BAK1, BCS1, BGLU42, BIR1,
BOP1, BOP2, BZO2H1, CCR1, CEP1, CERK1, CES101, CLV3, CNGC4, CP31B, CPR5, CRH1, CRK10, CRK11, CRK12, CRK13, CRK14, CRK15, CRK16, CRK18, CRK19, CRK20, CRK21, CRK22, CRK23,
CRK24, CRK25, CRK28, CRK29, CRK30, CRK31, CRK32, CRK33, CRK34, CRK4, CRK5, CRK6, CRK7, CRK8, CRT1, CRT3, CYP71A12, CYP71A13, CYP71A14, CYP71A15, CYP71A16, CYP71A18, CYP71A19, CYP71A20, CYP79B2,
CYP79B3, CYP81F2, CYP83B1, DCL1, DCL2, DCL3, DCL4, DELTA-OAT, DND1, DRB4, EARLI1, EBS1, EDS1, EDS5, EFR, EMB1290, EMB3142, EP3, EPC1, ERF-1, ERF2, ERF4, ERF8, FMO1, GLIP1,
GLR3.3, GLR3.6, GRL, GRP7, GSTU13, HEN1, HUB1, HUB2, ILA, JAR1, LAZ5, LIF2, LRR XI-23, LSD1, LYK2, LYK3, LYK4, LYK5, MKK3, MKK5, MOS7, MPK6, MYB28, MYB29, MYB30,
MYB51, MYB72, NAC089, NDR1, NIK1, NLA, NPR1, NPR3, NPR4, NUDT7, OCP3, PAD4, PBS1, PBS2, PEN2, PEN3, PEP7, PLA2A, PLDGAMMA1, PROPEP1, PROPEP2, PROPEP3, PROPEP4, PROPEP5, PROPEP6,
PSKR1, QQS, RBP-DR1, RBP31, RDR6, RH20, RIN13, RIN4, RLP23, RLP28, RLP3, RPM1, RPN1A, RPN8A, RPP13, RPP8, RPS2, RPS4, RPS5, RPT2a, RRS1, SAC52, SAG101, SAG12, SBT3.3,
SDE3, SERK4, SERK5, SGS3, SHM1, TCH2, TLP1, TPST, WRKY11, WRKY70

GO term: immune response
Any immune system process that functions in the calibrated response of an organism to a potential internal or invasive threat.
Identifier: GO:0006955
Parent terms: is a immune system process; is a response to stimulus
Child terms with annotated genes: innate immune response (216)
